Gene list: BACH1-IT2
Species: Homo sapiens
Database: Enrichr library lncHUB lncRNA Co-Expression
Set type: genes whose expression correlates most with the named gene across public RNA-seq samples
Resource: https://amp.pharm.mssm.edu/lnchub/

Genes (100):
NKTR, ZNF518A, TAS2R30, NBPF19, ATAD5, TET2, NUTM2G, TAS2R20, REL, ZNF460, SPDYE6, ARID1B, ZNF852, HYCC2, SPDYE1, TAS2R46, ARL17A, NPIPB5, KMT2C, VPS13B, SPDYE2, BTBD18, OCLM, TAS2R4, GPR18,
WDPCP, CCDC200, ARL17B, ZNF81, ANKRD61, SMG1, NOTCH2NLA, SHPRH, ZNF124, TAS2R3, ZNF451, AGO4, GJA9, BIRC6, TAS2R43, LRRC37A, ZNF207, MYSM1, HMBOX1, TAS2R31, SUMO4, TMPPE, NAIP, RC3H1, ANKRD36B,
SPDYE9, MBD5, NPIPB8, AGO3, TNRC6B, ANKRD36, INO80D, GPR52, SPDYE2B, SPDYE16, USP34, GCNT7, ANKAR, LDHAL6B, ATAD2B, DMXL2, TAS2R13, ZNF26, MGA, RASA2, BAZ2B, RBM15, C11orf65, PHIP, TSSK4,
CD160, POU5F2, SLC60A2, SPDYE5, TAS2R50, SPATA31G1, N4BP2L2, EBLN2, NPIPB9, VPS13C, NABP1, HELZ, SPDYE21, USP15, C6orf163, UBN2, HELB, ANKRD44, TAS2R19, ZNF782, GDAP2, NPIPB6, ZNF808, TYW5, LCOR
